# nuclear envelope lumen (GO:0005641)

Organism: Mus musculus
Source: miEAA, GO Annotations indirect mature

microRNAs (27):
mmu-miR-106a-5p mmu-miR-1195 mmu-miR-1199-5p mmu-miR-135a-5p mmu-miR-136-5p mmu-miR-15a-5p mmu-miR-16-5p mmu-miR-17-5p mmu-miR-188-3p mmu-miR-200b-3p mmu-miR-20a-5p mmu-miR-298-5p mmu-miR-3089-5p mmu-miR-34b-5p mmu-miR-3572-3p mmu-miR-362-5p mmu-miR-466d-5p mmu-miR-466i-5p mmu-miR-466k mmu-miR-466l-3p mmu-miR-466l-5p mmu-miR-541-5p mmu-miR-665-3p mmu-miR-669f-3p mmu-miR-709
mmu-miR-876-5p mmu-miR-9-5p
